molybdopterin-synthase sulfurtransferase activity
Mus musculus, Gene Ontology annotations

Catalysis of the reaction: [Molybdopterin-synthase sulfur-carrier protein]-Gly-Gly-AMP + [cysteine desulfurase]-S-sulfanyl-L-cysteine = AMP [molybdopterin-synthase sulfur-carrier protein]-Gly-NH-CH(2)-C(O)SH + cysteine desulfurase.

Identifier: GO:0061604
Parent terms: is a sulfurtransferase activity
Aspect: molecular function
Evidence codes: IEA electronic annotation; ISO sequence orthology; ISS sequence or structural similarity

Genes annotated directly (1):
- Mocs3 (molybdenum cofactor synthesis 3): enables, IEA; ISS; ISO
